Drugs and their targets in the Therapeutic Target Database (DSigDB)
Organism: Homo sapiens
Each line gives the genes, then the name.

inhibitor of LTA4H -> CHEMBL1098351
inhibitor of LTA4H -> CHEMBL457317
inhibitor of LTA4H -> Amino acid analog, 4a
inhibitor of LTA4H -> CHEMBL1099182
inhibitor of LTA4H -> CHEMBL478717
inhibitor of LTA4H -> CHEMBL515470
inhibitor of LTA4H -> CHEMBL478551
inhibitor of LTA4H -> CHEMBL478379
inhibitor of LTA4H -> CHEMBL479157
inhibitor of LTA4H -> Benzthiazole compound, 33b
inhibitor of LTA4H -> CHEMBL500079
inhibitor of LTA4H -> 2-(4-benzylphenoxy)ethanamine
inhibitor of LTA4H -> N-[4-(benzyloxy)phenyl]glycinamide
inhibitor of LTA4H -> CHEMBL465576
inhibitor of LTA4H -> CHEMBL1099181
inhibitor of LTA4H -> 4-(2-THIENYL)BENZYLAMINE
inhibitor of LTA4H -> Dihydroresveratrol
inhibitor of LTA4H -> CHEMBL478993
inhibitor of LTA4H -> CHEMBL1097151
inhibitor of LTA4H -> CHEMBL442816
inhibitor of LTA4H -> 4380-96-5
inhibitor of LTA4H -> Amino acid analog, 4g
inhibitor of LTA4H -> Bestatin (TN)
inhibitor of LTA4H -> Benzthiazole compound, 11c
inhibitor of LTA4H -> CHEMBL1099180
inhibitor of LTA4H -> N-methyl-1-(2-thiophen-2-ylphenyl)methanamine
inhibitor of LTA4H -> CHEMBL517211
inhibitor of LTA4H -> CHEMBL478983
inhibitor of LTA4H -> CHEMBL472892
inhibitor of LTA4H -> CHEMBL477275
inhibitor of LTA4H -> Amino acid analog, 4f
inhibitor of LTA4H -> CHEMBL446500
inhibitor of LTA4H -> 1-butoxy-4-phenoxybenzene
inhibitor of LTA4H -> Amino acid analog, 4c
inhibitor of LTA4H -> AGN-PC-04TKML
inhibitor of LTA4H -> Amino acid analog, 4d
inhibitor of LTA4H -> Amino acid analog, 4b
inhibitor of LTA4H -> CHEMBL570775
inhibitor of LTA4H, FBP1 -> 4-(2-Amino-1,3-thiazol-4-yl)phenol
inhibitor of LTA4H, HTR1A, KCNH2 -> JNJ-10392980
